Gene list: SUZ12 NT2-D1 hg19
Species: Homo sapiens
Database: Enrichr library ENCODE TF ChIP-seq 2015
Set type: target genes near binding peaks of a transcription factor in ChIP experiments
Resource: http://genome.ucsc.edu/ENCODE/downloads.html

Genes (563):
LOC400550, ARHGAP27P1, POU4F3, MIR663A, BMI1, CACNA1E, VSX2, LOC100128977, IRX5, GJB6, SLC30A3, UNCX, HOXA5, FBP1, AVPR1A, HOXA9, LOC100132215, OVOL2, FOXC2, ALX4, CA7, GPR88, SH3RF3, HS3ST1, HOXB2,
RTN4RL2, MIR212, VSX1, HAND1, PROX1, CSMD1, ITPKA, GFI1, TBX5, TLX1NB, TAFA2, MEOX2, IL1RAPL2, CNGA3, PDE4B, OXTR, MIR124-2, HOXA10, LOC100507392, GJD2, DLX6, ADCY1, MIR3663, TBX18, GSX1,
EBF3, GATA2, GAD2, FIGLA, LOC284801, NPBWR1, CACNA1G, PTF1A, ADRA1A, NEUROG1, ASTN1, LAMP5, LOC404266, ZFYVE28, TFAP2A, MIR9-1, ELAVL2, INHBB, PAX1, PAX7, HLX, SMPD3, ACTA1, ABTB3, AMER2,
MESTIT1, SCRT1, PTPRT, PRMT8, WT1, SIX1, FOXL1, TFAP2D, MIR375, NXPH1, GMPPA, LMO3, MSX1, BHLHE41, KISS1R, HNF1B, LRRC3B, HOXB7, PDGFRA, SIM2, EYA4, TMEM132E-DT, MEIS1, CBLN4, ADCY8,
PDX1, SOWAHB, EPAS1, MIR129-2, CELF4, MAFB, CAMK2B, IGF2-AS, TMEM59L, NKX2-5, GGTA1P, SIX3, SLC6A3, PDE10A, LOC100130148, TUBA4A, LHX3, CCDC140, TUBA4B, TSHZ3, CYP24A1, KCNS2, HS3ST6, FLI1, ECEL1,
IQSEC2, HOXA3, OLIG3, LOC729911, LINC00261, FOXD3, HOXC8, LHX4, NTNG2, SHH, OTX2-AS1, GATA4, FOXE3, GIPC2, SLIT2, DSC3, SLC9A3, IFT140, PAX5, ONECUT2, LOC63930, LRP2, EVX1, HOXB8, LOC146513,
MAPT, BRINP2, NFIX, HAND2, TLX1, TMEM233, NPR3, ALDH1A2, GSC, DPP6, POU3F3, LINC01551, GATA6, FOXL2NB, GRM7, WNT2, BEGAIN, RSPO1, HOXB5, MNX1, ILDR2, WNT7B, NPR1, OTP, HAND2-AS1,
CATSPERZ, FAM110D, DMRTA2, HSF4, POU4F2, TCF24, LOC100507218, OSR2, CRLF1, MCOLN2, SFRP1, SV2B, NEFL, INSM2, RSPO2, HOXA2, HOXB6, NKX2-2, COMP, LOC283731, EVA1C, FOXP4, NEUROG3, LOC401463, SOX14,
MLPH, HMX2, HBM, DBX1, NKX2-1, GHSR, DUOX2, ZIC1, OTOP3, LBX1, SFTA3, FEZF2, ZBTB7C, HIC1, HOXB3, ADGRA2, CACNB4, ARX, DUSP4, RNF220, MT1M, MIR615, FOXB2, VWA5B2, FOXQ1,
SLC30A2, SLC6A17, CYP26B1, MIR9-3, DLX4, CYP26A1, SOCS3, BHLHE23, MIR1179, MAFA, MKX, CABP7, ZMYND15, CRNDE, LOC100506421, HOXC6, GCGR, BARHL1, SH3GL2, EDN3, LOC401022, GALR1, GNAS, NR2F2, ICAM5,
TBXT, WT1-AS, MIR1469, PDZRN4, BMP8A, FGF9, TBX20, NELL1, NKX6-2, EN2, OLIG2, LHX5, LHX1, SGPP2, ULBP1, LHX2, ESX1, NPAS4, CCNO, DUOXA2, NKX2-3, EBF2, ROBO3, KCNK4, FFAR4,
STAC2, ADAMTS5, DUSP6, BNC1, HHEX, GLIS3, TP73, EVX2, OTX2, LOC100130155, TLX3, TMEM132E, MAB21L2, CRAMP1, ISL2, NTRK2, COL15A1, HS3ST3B1, KCNA1, LOC402160, AK4, ARPP21, PAX3, SIX6, RFPL2,
FOXA1, BAHCC1, CASZ1, LOC100507421, MIR132, RFX4, ZIC4, RFTN1, DPF3, CDX2, ARID3C, GDF6, COL2A1, MARCHF9, CACNA1D, CBX4, FEV, HOXA11-AS, VWC2, PRDM13, COL12A1, NPTX1, HOXA13, SATB2, FOXE1,
ST8SIA1, FAM163A, KCNA4, SHISA7, LINC00466, OTOP1, EFNA3, LONRF2, AQP5, LIX1L, B4GALNT2, TNRC18, LOC440461, LHX8, SOX1, NEUROD2, MIR10A, MAB21L1, NTSR1, CDKN2C, TSPEAR, RGS9BP, CRMP1, DIO3, PAX8,
GSX2, HOXA4, LHX9, HOXB9, ANKRD27, POU3F2, HOXA11, ANKRD19P, DLX1, MT1JP, MYRIP, ANKRD34C, GRIN2C, LMX1A, LBX1-AS1, SLC6A7, MIR4740, BHLHE22, MGLL, NT5C1A, MIR9-2HG, IRX3, GABBR2, FEZF1, HOXD9,
SP9, SYT10, STK3, LINC00473, LOC154860, ANKRD34B, LOC100133311, GNAS-AS1, MNX1-AS1, WRAP73, SIDT1, PRDM6, HOXD1, CYP27B1, MECOM, FOXJ1, HOXC4, VAX1, C1QL2, GRIK3, SPOCK2, SLCO4A1, EOMES, NCR3LG1, ABCC3,
IRX4, LPL, PAX9, HOTTIP, PALM2AKAP2, FOXF1, PROK2, NGFR, IGFBP3, KIAA1217, SPON1, CALCA, LRRC71, CXCL16, MIR124-3, FERD3L, ERG, PHLDB1, FOXB1, MIR219A2, BARX2, EGR3, CDK5R2, MAP6, MIR219B,
ISLR2, HOXC9, HOXC11, HOXC12, IHH, MIR196A2, CHRND, HOXC5, GRP, FOXA2, LGR5, RORB, HOXB4, DLX3, MIR3131, DLX2, ATOH1, SLC7A14, WNT7A, CITED1, DLX5, HRK, EFNA1, TBX4, NKX2-6,
ADRB3, ZNF503, SOX17, NR4A3, HPCAL4, SKOR1, NEUROD1, OTX1, FAM78B, ONECUT3, SLC32A1, LOC100506783, CDKN2A-AS1, HOXD8, POU4F1, RASGRF1, EGR4, PGR, EMX2, PRDM12, EN1, PAX6-AS1, MIR196B, ERBB4, DMRT1,
PTHLH, LOC441177, MLLT3, DMRT3, SOX7, PAPLN, BCL2L11, CNIH3, NR2F1, GREM1, ATP8B1, NFIC, MDGA1, NR2E1, TRH, BSX, GRIN1, ADCYAP1, DGKG, WNT1, PRRX1, DLEU2, LOC285084, TAC1, HOTAIR,
SLFN11, OSR1, SCIN, NR2F1-AS1, WNT3A, BARHL2, NKX6-1, GRIK1, HOXA10-HOXA9, LHX6, SYT12, RSPO3, CRYBA2, HOXD3, PARM1, HELT, KCNN3, FGF3, TBX3, PAX2, FREM3, PAX6, NTF3, LMX1B, LOC100287216,
TBC1D30, FLJ32063, DLL4, CNTFR, TAL1, HPSE2, FOXL2, HMX3, NHLH2, SIM1, NEUROG2, HOXD11, PTGDR, BMAL1, ROBO1, CHRM2, ZNF503-AS2, LONRF3, ESRRG, SHOX, HLF, BMP8B, TBX1, CBX8, PHOX2B,
DNAJC22, ASCL1, TBX2, SHOX2, TRIM67, LOC253962, FOXF2, OLIG1, LOC255480, ALX3, EMX2OS, EMX1, EFCC1
